Relations of Homo sapiens HSPA8 in curated interaction databases, through Pathway Commons (part 3 of 3)

HSPA8 interacts with RAB8B (BioGRID) [PMID 32687490]; RAC1 (BioGRID) [PMID 32687490]; RACK1 (IntAct/BioGRID) [PMID 15047060, 27684187]; RAD21 (BioGRID) [PMID 31010829]; RAD23A (BioGRID) [PMID 16712842, 32687490]; RAD23B (BioGRID) [PMID 32687490]; RAD50 (BioGRID) [PMID 32687490]; RAD51 (BioGRID) [PMID 33961781]; RAD52 (IntAct/BioGRID) [PMID 19338310]; RAF1 (IntAct/BioGRID) [PMID 16093354, 20039095, 31980649]; RAI14 (BioGRID) [PMID 32687490]; RALY (BioGRID) [PMID 32687490]; RAN (IntAct/BioGRID) [PMID 15047060, 27684187, 32687490, 35831314]; RANBP1 (BioGRID) [PMID 32687490]; RANBP2 (BioGRID) [PMID 27684187, 32687490]; RANBP9 (BioGRID) [PMID 34383978]; RANGAP1 (BioGRID) [PMID 32687490]; RAP1B (BioGRID) [PMID 32687490]; RAP1GDS1 (BioGRID) [PMID 32687490]; RAPGEF6 (IntAct/BioGRID) [PMID 29568061]; RARA (BioGRID) [PMID 30532072, 32687490]; RARS1 (BioGRID) [PMID 35831314]; RASA1 (IntAct/BioGRID) [PMID 31980649]; RB1 (BioGRID/HPRD) [PMID 7673249]; RBBP4 (BioGRID/HPRD) [PMID 12670868, 35831314].
HSPA8 interacts with RBBP7 (BioGRID/HPRD) [PMID 12670868, 35831314]; RBM11 (BioGRID) [PMID 32687490]; RBM14 (BioGRID) [PMID 35271311]; RBM17 (BioGRID) [PMID 35271311]; RBM19 (BioGRID) [PMID 32687490]; RBM39 (BioGRID) [PMID 28302793, 32687490]; RBMX (BioGRID) [PMID 32687490, 35831314]; RBP1 (BioGRID) [PMID 32687490]; RBPJL (BioGRID) [PMID 33961781]; RBSN (BioGRID) [PMID 19931244]; RBX1 (BioGRID) [PMID 12481031, 30349055]; RC3H1 (BioGRID) [PMID 30209976]; RC3H2 (BioGRID) [PMID 30209976]; RCCD1 (IntAct/BioGRID) [PMID 28514442, 33961781]; RDH11 (BioGRID) [PMID 32687490]; RECQL (BioGRID) [PMID 32687490]; RECQL4 (BioGRID) [PMID 29229926, 34921745]; REEP5 (BioGRID) [PMID 32687490]; REL (IntAct/HPRD) [PMID 2155506, 14743216]; RELA (IntAct/BioGRID) [PMID 14743216, 24175631, 35831314]; RELB (IntAct) [PMID 14743216]; REST (BioGRID) [PMID 27976729]; RETSAT (BioGRID) [PMID 33961781]; RFC1 (BioGRID) [PMID 27684187, 32687490]; RFC3 (BioGRID) [PMID 32687490].
HSPA8 interacts with RFPL2 (BioGRID) [PMID 33961781]; RFX1 (BioGRID) [PMID 27283392]; RGS2 (IntAct/BioGRID/HPRD) [PMID 16169070, 21900206]; RHOA (IntAct/BioGRID) [PMID 31980649]; RIC3 (BioGRID) [PMID 26186194]; RIN3 (IntAct/BioGRID) [PMID 32552912]; RING1 (BioGRID) [PMID 35831314]; RIPK1 (IntAct) [PMID 14743216]; RIPK2 (IntAct) [PMID 14743216]; RIPK3 (IntAct) [PMID 14743216]; RIPK4 (IntAct/BioGRID) [PMID 26972000]; RMDN1 (BioGRID) [PMID 32687490]; RMDN3 (BioGRID) [PMID 32687490]; RNASEH2C (BioGRID) [PMID 33961781]; RNF10 (BioGRID) [PMID 33961781]; RNF113A (BioGRID) [PMID 35819319]; RNF123 (BioGRID) [PMID 29676528]; RNF207 (BioGRID) [PMID 25281747]; RNF25 (IntAct/BioGRID) [PMID 28514442, 33961781]; RNF31 (BioGRID) [PMID 27545878]; RNF34 (IntAct/BioGRID) [PMID 28514442, 33961781]; RNF4 (BioGRID) [PMID 29180619]; RNF43 (BioGRID) [PMID 35676246]; RNF7 (BioGRID) [PMID 35831314]; RNF8 (BioGRID) [PMID 35831895].
HSPA8 interacts with RNMT (BioGRID) [PMID 32687490]; RNPS1 (BioGRID) [PMID 22939629]; RO60 (BioGRID) [PMID 35831314]; ROCK1 (BioGRID) [PMID 32687490]; ROCK2 (BioGRID/HPRD) [PMID 9463375, 32687490, 35831314]; RPA1 (BioGRID) [PMID 24332808]; RPA2 (BioGRID) [PMID 24332808]; RPA3 (BioGRID) [PMID 24332808]; RPAP1 (IntAct/BioGRID) [PMID 17643375, 29568061]; RPAP3 (BioGRID) [PMID 35831314]; RPL10A (BioGRID) [PMID 32687490]; RPL11 (IntAct) [PMID 15047060, 25910212]; RPL12 (BioGRID) [PMID 27684187, 32687490]; RPL13 (BioGRID) [PMID 32687490]; RPL13A (BioGRID) [PMID 26344197]; RPL17 (BioGRID) [PMID 32687490]; RPL18 (IntAct/BioGRID) [PMID 15047060, 32687490]; RPL18A (BioGRID) [PMID 22939629]; RPL19 (BioGRID) [PMID 32687490]; RPL21 (BioGRID) [PMID 32687490]; RPL22 (IntAct) [PMID 15047060]; RPL23 (BioGRID) [PMID 32687490, 35915257]; RPL26 (BioGRID) [PMID 32687490]; RPL27A (BioGRID) [PMID 32687490]; RPL28 (BioGRID) [PMID 32687490].
HSPA8 interacts with RPL29 (BioGRID) [PMID 32687490]; RPL3 (BioGRID) [PMID 27684187]; RPL31 (BioGRID) [PMID 32687490]; RPL34 (BioGRID) [PMID 32687490]; RPL35 (BioGRID) [PMID 32687490]; RPL36A (BioGRID) [PMID 32687490]; RPL5 (BioGRID) [PMID 32687490]; RPL6 (BioGRID) [PMID 32687490]; RPL7 (IntAct/BioGRID) [PMID 15047060, 26344197, 32687490]; RPL7A (IntAct/BioGRID) [PMID 15047060, 32687490]; RPL8 (BioGRID) [PMID 22939629, 27684187]; RPLP0 (IntAct/BioGRID) [PMID 15047060, 26344197, 35831314]; RPLP1 (IntAct) [PMID 15047060]; RPN1 (IntAct/BioGRID) [PMID 27684187, 28877994]; RPN2 (BioGRID) [PMID 32687490]; RPRD1B (IntAct) [PMID 28877994]; RPRD2 (IntAct/BioGRID) [PMID 28514442, 33961781]; RPS10 (IntAct) [PMID 15047060]; RPS11 (BioGRID) [PMID 32687490]; RPS12 (IntAct/BioGRID) [PMID 15047060, 27684187]; RPS13 (IntAct) [PMID 15047060]; RPS14 (BioGRID) [PMID 32687490]; RPS15 (BioGRID) [PMID 32687490]; RPS15A (BioGRID) [PMID 22939629, 27684187]; RPS16 (BioGRID) [PMID 27684187].
HSPA8 interacts with RPS18 (IntAct) [PMID 15047060]; RPS19 (IntAct/BioGRID) [PMID 15047060, 32687490]; RPS2 (BioGRID) [PMID 32687490]; RPS20 (BioGRID) [PMID 32687490]; RPS24 (IntAct) [PMID 15047060]; RPS25 (BioGRID) [PMID 32687490]; RPS26 (BioGRID) [PMID 32687490]; RPS27 (BioGRID) [PMID 27684187]; RPS27A (HPRD) [PMID 14612456]; RPS27L (BioGRID) [PMID 32687490]; RPS3 (BioGRID) [PMID 27684187, 35831314]; RPS3A (IntAct/BioGRID) [PMID 15047060, 35831314]; RPS4X (IntAct/BioGRID) [PMID 15047060, 22939629, 26344197]; RPS5 (BioGRID) [PMID 32687490]; RPS6 (BioGRID) [PMID 32687490]; RPS6KA1 (IntAct/BioGRID) [PMID 31980649]; RPS6KA3 (IntAct/BioGRID) [PMID 22863883, 31980649]; RPS6KB2 (BioGRID) [PMID 25324306]; RPS7 (IntAct/BioGRID) [PMID 15047060, 32687490]; RPS8 (IntAct/BioGRID) [PMID 15047060, 27684187]; RPS9 (IntAct/BioGRID) [PMID 15047060, 32687490, 35831314]; RPSA (IntAct/BioGRID) [PMID 15047060, 28877994, 32687490]; RRAGC (BioGRID) [PMID 32687490]; RRBP1 (IntAct/BioGRID) [PMID 28877994, 35831314]; RRM2 (IntAct/BioGRID) [PMID 29568061, 33961781].
HSPA8 interacts with RRP1 (BioGRID) [PMID 32687490]; RRP12 (BioGRID) [PMID 32687490]; RRP1B (IntAct/BioGRID) [PMID 20926688, 27684187]; RSF1 (BioGRID) [PMID 35831314]; RSL1D1 (BioGRID) [PMID 32687490]; RSPRY1 (IntAct) [PMID 28877994]; RTCB (BioGRID) [PMID 32687490]; RUFY1 (BioGRID) [PMID 36282215]; RUNX1 (BioGRID) [PMID 28533407]; RUVBL1 (BioGRID) [PMID 17643375, 27684187]; RUVBL2 (BioGRID) [PMID 27684187, 35831314]; RYBP (BioGRID) [PMID 35831314]; S100A10 (BioGRID) [PMID 32687490]; S100A11 (BioGRID) [PMID 32687490]; S100A14 (BioGRID) [PMID 32687490]; S100A16 (BioGRID) [PMID 32687490]; S100A2 (BioGRID) [PMID 35831314]; S100A9 (BioGRID) [PMID 32687490]; SAAL1 (BioGRID) [PMID 32687490]; SACM1L (BioGRID) [PMID 32687490]; SAFB (IntAct/BioGRID) [PMID 28877994, 32687490]; SAMHD1 (BioGRID) [PMID 31797533]; SAMM50 (BioGRID) [PMID 22939629]; SAP30 (BioGRID/HPRD) [PMID 12670868, 35831314]; SAXO5 (IntAct/BioGRID) [PMID 28514442].
HSPA8 interacts with SAYSD1 (BioGRID) [PMID 36848233]; SBNO1 (BioGRID) [PMID 33961781]; SCP2 (BioGRID) [PMID 32687490]; SCPEP1 (BioGRID) [PMID 35831314]; SCRIB (IntAct/BioGRID) [PMID 29568061, 32687490]; SCYL2 (BioGRID) [PMID 33961781]; SDC4 (IntAct) [PMID 28877994]; SDHAF2 (IntAct/BioGRID) [PMID 26496610]; SEC13 (IntAct) [PMID 28877994]; SEC23A (IntAct/BioGRID) [PMID 28877994, 32687490]; SEC23B (IntAct) [PMID 28877994]; SEC23IP (BioGRID) [PMID 35831314]; SEC24C (IntAct/BioGRID) [PMID 22939629, 25036637, 28877994]; SEC31A (BioGRID) [PMID 22939629]; SEC61A1 (BioGRID) [PMID 32687490]; SEC61B (HPRD) [PMID 18332868]; SEH1L (IntAct/BioGRID) [PMID 28877994, 32687490]; SEM1 (BioGRID) [PMID 24515614]; SEMA7A (IntAct) [PMID 28877994]; SEMG2 (BioGRID) [PMID 32687490]; SENP2 (BioGRID) [PMID 29969578]; SEPHS1 (IntAct/BioGRID) [PMID 28877994, 32687490]; SEPTIN12 (BioGRID) [PMID 33961781]; SEPTIN2 (IntAct) [PMID 28877994]; SEPTIN7 (IntAct/BioGRID) [PMID 27684187, 28877994, 32687490].
HSPA8 interacts with SERPINA1 (IntAct/BioGRID) [PMID 28514442, 33961781]; SERPINA12 (BioGRID) [PMID 32687490]; SERPINB1 (BioGRID) [PMID 32687490]; SERPINB12 (BioGRID) [PMID 32687490]; SERPINB3 (BioGRID) [PMID 32687490]; SERPINB5 (BioGRID) [PMID 32687490]; SERPINH1 (IntAct/BioGRID) [PMID 28877994, 32687490]; SET (IntAct/BioGRID) [PMID 28877994, 32687490]; SETD1A (IntAct/BioGRID) [PMID 28877994, 35831314]; SETMAR (IntAct/BioGRID) [PMID 28514442, 33961781]; SF1 (IntAct/BioGRID) [PMID 27684187, 28877994]; SF3A1 (IntAct/BioGRID) [PMID 27684187, 28514442, 32687490, 33961781, 35271311]; SF3A2 (IntAct/BioGRID) [PMID 17332742, 27684187, 28514442, 32687490, 33961781]; SF3A3 (IntAct/BioGRID) [PMID 28514442, 32687490, 33961781]; SF3B1 (BioGRID) [PMID 32687490, 35831314]; SF3B2 (BioGRID) [PMID 35831314]; SF3B3 (BioGRID) [PMID 32687490, 33961781]; SF3B4 (BioGRID) [PMID 35831314]; SFN (BioGRID) [PMID 32687490]; SFPQ (IntAct/BioGRID) [PMID 28877994, 35831314]; SFXN1 (BioGRID) [PMID 32687490]; SFXN3 (BioGRID) [PMID 32687490]; SGF29 (IntAct) [PMID 28877994]; SGTA (IntAct/BioGRID) [PMID 10567422, 16777091, 21988832, 23246001, 28877994, 32687490 and 2 more]; SH2D1B (IntAct) [PMID 25814554].
HSPA8 interacts with SH2D3A (BioGRID) [PMID 33961781]; SH3BGRL (IntAct/BioGRID) [PMID 31980649]; SH3GL1 (IntAct/BioGRID) [PMID 28877994, 32687490]; SH3GLB2 (BioGRID) [PMID 32687490]; SH3KBP1 (IntAct/BioGRID) [PMID 28877994, 31980649]; SH3PXD2B (BioGRID) [PMID 32687490]; SHARPIN (BioGRID) [PMID 33961781]; SHC1 (IntAct/BioGRID) [PMID 19380743, 24189400, 31980649, 32687490]; SHCBP1 (BioGRID) [PMID 35831314]; SHKBP1 (IntAct) [PMID 28877994]; SHOX2 (IntAct/BioGRID) [PMID 30021884]; SIGMAR1 (BioGRID) [PMID 32687490]; SIM2 (BioGRID) [PMID 33961781]; SIN3A (BioGRID/HPRD) [PMID 12670868, 32687490, 35831314]; SIN3B (BioGRID/HPRD) [PMID 12670868, 32687490]; SIPA1L3 (IntAct) [PMID 28877994]; SIRPA (BioGRID) [PMID 19299420]; SIRT2 (BioGRID) [PMID 35066290]; SIRT6 (BioGRID) [PMID 24169447]; SKA2 (IntAct/BioGRID) [PMID 29568061]; SKI (BioGRID) [PMID 25670202]; SKP1 (BioGRID) [PMID 35831314]; SLBP (IntAct) [PMID 28877994]; SLC12A2 (IntAct) [PMID 29568061]; SLC12A3 (BioGRID) [PMID 23482560, 33961781].
HSPA8 interacts with SLC12A4 (BioGRID) [PMID 33961781]; SLC12A9 (BioGRID) [PMID 33961781]; SLC16A11 (IntAct) [PMID 28666119]; SLC25A1 (BioGRID) [PMID 27684187, 32687490]; SLC25A10 (BioGRID) [PMID 32687490, 33961781]; SLC25A11 (BioGRID) [PMID 32687490]; SLC25A18 (BioGRID) [PMID 33961781]; SLC25A20 (BioGRID) [PMID 31536960]; SLC25A23 (BioGRID) [PMID 33961781]; SLC25A3 (BioGRID) [PMID 27684187]; SLC25A42 (BioGRID) [PMID 33961781]; SLC25A5 (BioGRID) [PMID 27684187, 32687490]; SLC25A6 (BioGRID) [PMID 27684187]; SLC27A3 (IntAct/BioGRID) [PMID 28514442]; SLC27A4 (BioGRID) [PMID 32687490]; SLC2A1 (BioGRID) [PMID 32687490]; SLC2A3 (BioGRID) [PMID 32687490]; SLC30A2 (BioGRID) [PMID 33961781]; SLC35B2 (BioGRID) [PMID 35271311]; SLC3A2 (BioGRID) [PMID 32687490]; SLC4A1AP (BioGRID) [PMID 35831314]; SLC6A4 (BioGRID) [PMID 25202009]; SLC7A5 (BioGRID) [PMID 32687490]; SLC9A5 (BioGRID) [PMID 33961781]; SLFN11 (BioGRID) [PMID 33536335].
HSPA8 interacts with SLK (BioGRID) [PMID 32687490, 33961781]; SLTM (BioGRID) [PMID 32687490]; SMARCA2 (BioGRID) [PMID 32687490]; SMARCA5 (BioGRID) [PMID 32687490, 35831314]; SMARCE1 (BioGRID) [PMID 32687490]; SMC1A (BioGRID) [PMID 31010829]; SMC2 (BioGRID) [PMID 32687490, 35831314]; SMC3 (BioGRID) [PMID 31010829]; SMC4 (BioGRID) [PMID 27684187, 32687490]; SMN1 (IntAct) [PMID 28877994]; SMN2 (IntAct) [PMID 28877994]; SMPD4 (BioGRID) [PMID 32687490]; SMS (BioGRID) [PMID 35831314]; SMTN (IntAct) [PMID 28877994]; SMURF1 (BioGRID) [PMID 23184937]; SMYD5 (BioGRID) [PMID 32687490]; SNAI1 (BioGRID) [PMID 29331416]; SNAP25 (IntAct) [PMID 30610939]; SNCA (IntAct/BioGRID) [PMID 17893145, 21832061, 22776201, 22843682, 31980649]; SND1 (BioGRID) [PMID 32687490]; SNIP1 (BioGRID) [PMID 30404004]; SNRNP70 (IntAct) [PMID 28877994]; SNRPA (BioGRID) [PMID 35831314]; SNRPA1 (BioGRID) [PMID 32687490, 34266953, 35831314]; SNRPB (BioGRID) [PMID 32687490].
HSPA8 interacts with SNRPB2 (BioGRID) [PMID 32687490]; SNRPD1 (BioGRID) [PMID 35831314]; SNRPD2 (BioGRID) [PMID 27684187, 35831314]; SNRPD3 (BioGRID) [PMID 32687490, 35831314]; SNRPE (BioGRID) [PMID 32687490]; SNW1 (IntAct/BioGRID) [PMID 20467437, 27684187, 28877994, 32687490]; SNX1 (BioGRID) [PMID 33961781]; SNX20 (IntAct/BioGRID) [PMID 28514442, 33961781]; SNX21 (BioGRID) [PMID 33961781]; SNX6 (BioGRID) [PMID 32687490]; SNX9 (IntAct) [PMID 28877994]; SOCS1 (IntAct/BioGRID) [PMID 31980649]; SOD1 (BioGRID) [PMID 15358145, 28215707, 32687490]; SOHLH1 (BioGRID) [PMID 33961781]; SON (BioGRID) [PMID 22939629, 32687490]; SORBS1 (IntAct) [PMID 28877994]; SORBS2 (IntAct) [PMID 28877994]; SOWAHB (BioGRID) [PMID 33961781]; SP1 (BioGRID/HPRD) [PMID 10976766, 23333597, 35831314]; SPAG9 (BioGRID) [PMID 35831314]; SPATS2L (BioGRID) [PMID 32687490]; SPDL1 (BioGRID) [PMID 30258100]; SPEN (BioGRID) [PMID 33961781]; SPHK1 (IntAct) [PMID 25216046]; SPINT1 (IntAct) [PMID 28877994].
HSPA8 interacts with SPOP (BioGRID) [PMID 32905556]; SPR (BioGRID) [PMID 32687490]; SPRR4 (BioGRID) [PMID 32687490]; SPRTN (BioGRID) [PMID 23042605, 33567341]; SPTAN1 (IntAct/HPRD) [PMID 16049941, 28877994]; SPTBN1 (IntAct/BioGRID) [PMID 28877994, 32687490]; SPTLC2 (BioGRID) [PMID 32687490]; SQSTM1 (IntAct/BioGRID) [PMID 28877994, 33545068]; SRA1 (BioGRID) [PMID 35831314]; SRC (IntAct/BioGRID) [PMID 28877994, 31980649]; SRP54 (IntAct/BioGRID) [PMID 28514442, 33961781]; SRP68 (BioGRID) [PMID 32687490]; SRRM1 (BioGRID) [PMID 35831314]; SRRM2 (IntAct/BioGRID) [PMID 27684187, 28877994]; SRRT (IntAct/BioGRID) [PMID 22365833, 28877994, 35831314]; SRSF1 (BioGRID) [PMID 27684187, 35831314]; SRSF2 (BioGRID) [PMID 35831314]; SRSF3 (BioGRID) [PMID 32687490]; SRSF7 (BioGRID) [PMID 32687490]; SSB (BioGRID) [PMID 32687490]; SSBP1 (BioGRID) [PMID 22939629]; SSH3 (IntAct/BioGRID) [PMID 28514442, 33961781]; SSMEM1 (IntAct/BioGRID) [PMID 28514442]; SSR1 (IntAct) [PMID 28877994]; SSRP1 (IntAct/BioGRID) [PMID 15047060, 32687490, 35831314].
HSPA8 interacts with ST13 (BioGRID) [PMID 11093761, 11687574, 25036637, 25864199, 27708256, 32687490]; ST13P4 (IntAct/BioGRID) [PMID 29568061]; STAG1 (BioGRID) [PMID 31010829]; STAG2 (BioGRID) [PMID 31010829]; STAM (BioGRID) [PMID 33961781]; STAT1 (BioGRID) [PMID 19299420, 27684187, 32687490]; STAU1 (BioGRID) [PMID 23125841, 27684187, 30948266, 32687490]; STAU2 (BioGRID) [PMID 32687490]; STEEP1 (BioGRID) [PMID 32687490]; STIP1 (BioGRID) [PMID 9774640, 10567422, 11093761, 22939629, 25864199, 26344197 and 3 more]; STK24 (BioGRID) [PMID 35831314]; STK35 (BioGRID) [PMID 33961781]; STK39 (BioGRID) [PMID 32687490]; STK4 (IntAct/BioGRID) [PMID 23386615, 26657153]; STMN1 (IntAct/BioGRID/HPRD) [PMID 10197448, 29568061]; STOML2 (IntAct/BioGRID) [PMID 28877994, 32687490]; STON2 (IntAct) [PMID 28877994]; STRAP (BioGRID) [PMID 35831314]; STT3A (BioGRID) [PMID 32687490]; STUB1 (BIND/IntAct/DIP/BioGRID/HPRD) [PMID 10330192, 11146634, 11557750, 14612456, 15198682, 15215316 and 31 more]; STX12 (BioGRID) [PMID 32687490]; STXBP1 (IntAct/HPRD) [PMID 16049941, 25910212]; SUB1 (BioGRID) [PMID 32687490, 35831314]; SUCLA2 (BioGRID) [PMID 32687490]; SUCLG1 (BioGRID) [PMID 32687490].
HSPA8 interacts with SUCLG2 (BioGRID) [PMID 32687490]; SUDS3 (BioGRID) [PMID 35831314]; SUGT1 (BioGRID) [PMID 16501598, 32687490]; SUMO2 (BioGRID) [PMID 19394292, 32786267]; SUPT16H (BioGRID) [PMID 35831314]; SUPV3L1 (BioGRID) [PMID 32687490]; SVIL (BioGRID) [PMID 35831314]; SWAP70 (BioGRID) [PMID 32687490]; SYMPK (BioGRID) [PMID 32687490]; SYN1 (HPRD) [PMID 9463375]; SYN2 (HPRD) [PMID 9463375]; SYNCRIP (BioGRID) [PMID 35831314]; SYNE1 (BioGRID) [PMID 32687490]; SYNE2 (BioGRID) [PMID 32687490]; SYNGR2 (BioGRID) [PMID 32687490]; SYNPO (BioGRID) [PMID 32687490]; SYNPO2 (BioGRID) [PMID 23434281]; SYVN1 (BioGRID) [PMID 32888949]; TAB1 (IntAct/BioGRID) [PMID 14743216, 28514442, 33961781]; TAB2 (IntAct) [PMID 14743216]; TACC3 (IntAct/BioGRID) [PMID 28514442, 33961781]; TADA3 (IntAct/BioGRID/HPRD) [PMID 16169070]; TAF1 (BIND) [PMID 12808131]; TAF15 (BioGRID) [PMID 29884807]; TAF1C (BioGRID) [PMID 33961781].
HSPA8 interacts with TAF6L (IntAct/BioGRID) [PMID 28514442, 33961781]; TALDO1 (BioGRID) [PMID 32687490]; TANC1 (IntAct/BioGRID) [PMID 29568061]; TANGO6 (BioGRID) [PMID 33961781]; TANK (IntAct) [PMID 14743216]; TARDBP (BioGRID) [PMID 20020773, 27684187]; TAT (IntAct) [PMID 25910212]; TAX1BP1 (BioGRID) [PMID 33545068]; TBC1D23 (IntAct/BioGRID) [PMID 28514442, 33961781]; TBCD (BioGRID) [PMID 32687490]; TBCE (IntAct/BioGRID) [PMID 28514442, 33961781]; TBK1 (IntAct) [PMID 14743216]; TBX3 (BioGRID) [PMID 27684187]; TBX5 (BioGRID) [PMID 35182466]; TCAF1 (BioGRID) [PMID 32687490]; TCAP (IntAct/BioGRID) [PMID 23414517, 28514442, 33961781]; TCEAL3 (BioGRID) [PMID 32687490]; TCERG1 (BioGRID) [PMID 15456888]; TCP1 (BioGRID) [PMID 27684187, 32687490]; TECPR2 (BioGRID) [PMID 33961781]; TECR (BioGRID) [PMID 26344197]; TEDC1 (BioGRID) [PMID 33961781]; TEPSIN (BioGRID) [PMID 33961781]; TET2 (BioGRID) [PMID 29735542]; TFAM (BioGRID) [PMID 32687490].
HSPA8 interacts with TFCP2 (BioGRID) [PMID 31501420]; TFDP1 (BioGRID) [PMID 33961781, 35271311]; TFG (BioGRID) [PMID 32687490]; TFRC (BioGRID) [PMID 32687490]; TGFB1 (BioGRID) [PMID 27684187]; TGM1 (BioGRID) [PMID 32687490]; TGM2 (BioGRID) [PMID 21988832, 32687490]; TGM3 (BioGRID) [PMID 32687490]; THAP4 (IntAct/BioGRID) [PMID 28514442]; THRAP3 (BioGRID) [PMID 32687490]; THSD4 (IntAct/BioGRID) [PMID 28514442, 33961781]; TIGD7 (IntAct/BioGRID) [PMID 30021884]; TIMM50 (BioGRID) [PMID 32687490]; TIPARP (BioGRID) [PMID 35439318]; TIPRL (BioGRID) [PMID 32687490]; TJP1 (BioGRID) [PMID 35831314]; TJP2 (BioGRID) [PMID 32687490]; TLE2 (BioGRID) [PMID 33961781]; TLN1 (IntAct/BioGRID) [PMID 29568061, 32687490, 33961781]; TLR4 (BioGRID) [PMID 21911421]; TLR9 (BioGRID) [PMID 21911421]; TM4SF1 (IntAct/BioGRID/HPRD) [PMID 16169070]; TM9SF4 (BioGRID) [PMID 32687490]; TMED10 (BioGRID) [PMID 32687490]; TMED2 (BioGRID) [PMID 32687490].
HSPA8 interacts with TMED9 (BioGRID) [PMID 32687490]; TMEM167A (BioGRID) [PMID 32687490]; TMEM33 (BioGRID) [PMID 32687490]; TMPO (BioGRID) [PMID 27684187, 32687490]; TMPRSS5 (BioGRID) [PMID 33961781]; TNFRSF1A (IntAct/BioGRID) [PMID 11909948, 14743216]; TNFRSF1B (IntAct) [PMID 14743216]; TNNC1 (IntAct/BioGRID) [PMID 30021884]; TNPO1 (IntAct) [PMID 15047060]; TOLLIP (BioGRID) [PMID 33545068]; TOM1 (BioGRID) [PMID 32687490]; TOMM20 (HPRD) [PMID 15644312]; TOMM22 (HPRD) [PMID 15644312]; TOMM40 (HPRD) [PMID 15644312]; TOMM70 (IntAct/BioGRID/HPRD) [PMID 15644312, 32687490, 34232536]; TOP2A (BioGRID) [PMID 32687490, 35831314]; TOPBP1 (BioGRID) [PMID 24239288]; TOX4 (BioGRID) [PMID 32687490]; TP53 (BIND/BioGRID) [PMID 7954368, 8729618, 8940078, 9235949, 11297531, 11707401 and 6 more]; TP53BP1 (BioGRID) [PMID 32687490]; TP53RK (BioGRID) [PMID 32687490]; TPM3 (BioGRID) [PMID 35831314]; TPM4 (BioGRID) [PMID 32687490]; TPT1 (IntAct/BioGRID) [PMID 27607350, 32687490]; TRA2B (BioGRID) [PMID 32687490].
HSPA8 interacts with TRABD (BioGRID) [PMID 33961781]; TRADD (IntAct) [PMID 14743216]; TRAF1 (IntAct) [PMID 14743216]; TRAF2 (IntAct) [PMID 14743216]; TRAF3IP1 (IntAct/BioGRID) [PMID 20391533, 30021884]; TRAF6 (IntAct) [PMID 14743216, 16196101]; TRAPPC3 (BioGRID) [PMID 32687490]; TRIM16L (IntAct/BioGRID) [PMID 28514442, 33961781]; TRIM25 (BioGRID) [PMID 29117863]; TRIM26 (BioGRID) [PMID 33869196]; TRIM31 (BioGRID) [PMID 34650049]; TRIM33 (BioGRID) [PMID 33961781]; TRIM37 (BioGRID) [PMID 32908313, 33194618]; TRIM38 (IntAct/BioGRID) [PMID 25416956, 32296183]; TRIM6 (BioGRID) [PMID 31992359]; TRIM63 (IntAct) [PMID 31391242]; TRIM67 (BioGRID) [PMID 36215168]; TRIM9 (IntAct/BioGRID) [PMID 29568061]; TRIP4 (BioGRID) [PMID 27684187]; TRMT1 (BioGRID) [PMID 32687490]; TRMT10C (BioGRID) [PMID 32687490]; TRMT12 (IntAct/BioGRID) [PMID 28514442, 33961781]; TRMU (BioGRID) [PMID 33961781]; TSC22D3 (IntAct/BioGRID) [PMID 29568061]; TSFM (BioGRID) [PMID 31536960].
HSPA8 interacts with TSPAN6 (BioGRID) [PMID 32687490]; TSPYL5 (BioGRID) [PMID 32687490]; TSPYL6 (IntAct/BioGRID) [PMID 28514442, 33961781]; TSSK1B (IntAct/BioGRID) [PMID 26186194, 28514442, 33961781]; TSSK6 (IntAct/BioGRID/HPRD) [PMID 15870294]; TTC1 (IntAct/BioGRID) [PMID 10567422, 30021884, 32687490]; TTC4 (IntAct) [PMID 18320024]; TTC7A (BioGRID) [PMID 33961781]; TTC9C (BioGRID) [PMID 33961781]; TTLL5 (BioGRID) [PMID 33961781]; TUBA1A (IntAct/BioGRID) [PMID 15047060, 25036637, 25864199, 27684187]; TUBA1B (BioGRID) [PMID 25864199]; TUBA4A (BioGRID) [PMID 27684187]; TUBA4B (BioGRID) [PMID 22863883]; TUBB (IntAct/BioGRID/HPRD) [PMID 15047060, 16049941, 25864199, 26344197, 27684187, 32687490]; TUBB2A (BioGRID) [PMID 25864199, 27684187]; TUBB2B (BioGRID) [PMID 35831314]; TUBB3 (BioGRID) [PMID 25864199]; TUBB4A (BioGRID) [PMID 25864199]; TUBB4B (BioGRID) [PMID 25864199, 32687490]; TUBB6 (BioGRID) [PMID 25864199]; TUBG1 (IntAct/BioGRID) [PMID 23443559, 29568061]; TUBGCP2 (BioGRID) [PMID 23443559]; TUBGCP3 (BioGRID) [PMID 23443559]; TUBGCP4 (BioGRID) [PMID 23443559].
HSPA8 interacts with TUFM (BioGRID) [PMID 27684187, 32687490, 35831314]; TUSC2 (BioGRID) [PMID 33961781]; TWF2 (BioGRID) [PMID 32687490]; TXNDC5 (BioGRID) [PMID 32687490, 35831314]; TXNIP (BioGRID) [PMID 27437069, 31669268]; TXNL1 (BioGRID) [PMID 32687490]; TYSND1 (IntAct/BioGRID) [PMID 28514442, 33961781]; U2AF2 (BioGRID) [PMID 26641092, 35831314]; UBA1 (BioGRID) [PMID 32687490]; UBA52 (HPRD) [PMID 14612456]; UBASH3B (BioGRID) [PMID 19380743, 24189400]; UBB (IntAct/HPRD) [PMID 14612456, 15047060, 16169070]; UBC (BioGRID/HPRD) [PMID 14612456, 16169070]; UBE2D2 (HPRD) [PMID 14612456]; UBE2E3 (BioGRID) [PMID 32687490]; UBE2K (BioGRID) [PMID 32687490]; UBE2L6 (BioGRID) [PMID 27684187]; UBE2M (BioGRID) [PMID 28581483, 32687490]; UBE2O (BioGRID) [PMID 32687490]; UBE2S (BioGRID) [PMID 27593939]; UBE3A (BioGRID) [PMID 19233847]; UBL4A (BioGRID) [PMID 23246001]; UBLCP1 (BioGRID) [PMID 32687490]; UBQLN2 (BioGRID) [PMID 27477512, 30442662]; UBR4 (IntAct/BioGRID) [PMID 29568061, 32687490].
HSPA8 interacts with UBXN1 (BioGRID) [PMID 32687490]; UBXN4 (BioGRID) [PMID 32687490]; UCHL1 (BioGRID/HPRD) [PMID 16049941, 18550537, 18635949]; UCHL3 (BioGRID) [PMID 30559450]; UFL1 (BioGRID) [PMID 32807901]; UGGT1 (BioGRID) [PMID 32687490]; UNG (HPRD) [PMID 16049941]; UPF1 (BioGRID) [PMID 27684187]; UPP1 (BioGRID) [PMID 32687490]; UQCRB (BioGRID) [PMID 32687490]; UQCRFS1 (BioGRID) [PMID 32687490]; URGCP (BioGRID) [PMID 33961781]; USO1 (BioGRID) [PMID 32687490]; USP10 (BioGRID) [PMID 32382008]; USP11 (BioGRID) [PMID 31504778, 33567341]; USP14 (BioGRID) [PMID 31901637]; USP15 (BioGRID) [PMID 35831314]; USP19 (BioGRID) [PMID 34436957]; USP36 (BioGRID) [PMID 33961781]; USP40 (BioGRID) [PMID 35605301]; USP43 (BioGRID) [PMID 30135474]; USP46 (IntAct/BioGRID) [PMID 26186194, 28514442]; USP50 (BioGRID) [PMID 20930503]; USP9X (BioGRID) [PMID 32687490]; UTP15 (BioGRID) [PMID 32687490].
HSPA8 interacts with UTP18 (BioGRID) [PMID 32687490]; UTRN (BioGRID) [PMID 32687490]; VAMP2 (BioGRID) [PMID 22939629]; VANGL2 (IntAct/BioGRID) [PMID 28514442, 33961781]; VAPA (BioGRID) [PMID 32687490]; VAPB (BioGRID) [PMID 32687490]; VARS1 (BioGRID) [PMID 27684187]; VASH1 (BioGRID) [PMID 26186194, 33961781]; VASP (IntAct/BioGRID) [PMID 30021884, 33961781]; VAV2 (BioGRID) [PMID 32687490]; VCAM1 (IntAct/BioGRID) [PMID 19738201, 22623428]; VCL (BIND/BioGRID) [PMID 15163412, 32687490]; VCP (BioGRID) [PMID 16621797, 22939629, 23383273, 32687490, 35562734, 35831314 and 1 more]; VDAC1 (IntAct/HPRD) [PMID 15047060, 15644312]; VDAC2 (IntAct/BioGRID) [PMID 15047060, 32687490]; VDAC3 (IntAct) [PMID 15047060]; VDR (IntAct) [PMID 25910212]; VHL (BioGRID) [PMID 21942715, 22234250]; VILL (IntAct/BioGRID) [PMID 28514442]; VIM (IntAct/BioGRID) [PMID 15047060, 32687490]; VIRMA (BioGRID) [PMID 29507755, 35831314]; VPS13B (IntAct/BioGRID) [PMID 30021884]; VPS26A (BioGRID) [PMID 32687490]; VPS28 (BioGRID) [PMID 32687490]; VPS4B (BioGRID) [PMID 27684187].
HSPA8 interacts with VRK1 (BioGRID) [PMID 28927264, 32687490]; VRK3 (BioGRID) [PMID 28927264]; VSIG8 (IntAct/BioGRID) [PMID 28514442, 32687490, 33961781]; VSX1 (IntAct/BioGRID) [PMID 26186194, 28514442]; VWA2 (IntAct/BioGRID) [PMID 28514442, 33961781]; WAPL (BioGRID) [PMID 31010829]; WASHC5 (BioGRID) [PMID 32687490]; WDCP (IntAct/BioGRID) [PMID 29568061]; WDR1 (BioGRID) [PMID 32687490]; WDR11 (BioGRID) [PMID 35831314]; WDR18 (BioGRID) [PMID 32687490, 33961781]; WDR27 (BioGRID) [PMID 33961781]; WDR36 (BioGRID) [PMID 32687490, 33961781]; WDR37 (IntAct/BioGRID) [PMID 26186194, 28514442, 33961781]; WDR5 (BioGRID) [PMID 33022573, 35831314]; WDR5B (BioGRID) [PMID 33961781]; WDR6 (IntAct/BioGRID) [PMID 29568061]; WDR72 (BioGRID) [PMID 33961781]; WDR76 (BioGRID) [PMID 27248496, 31353912]; WDR77 (BioGRID) [PMID 35831314]; WDR82 (BioGRID) [PMID 20516061]; WDR86 (BioGRID) [PMID 33961781]; WDR87 (IntAct/BioGRID) [PMID 30021884]; WDR90 (BioGRID) [PMID 33961781]; WEE2-AS1 (BioGRID) [PMID 36123327].
HSPA8 interacts with WNK1 (IntAct/BioGRID) [PMID 28514442, 29568061, 33961781]; WTAP (IntAct/BioGRID) [PMID 29507755, 32687490]; WWOX (BioGRID) [PMID 24550385, 32687490]; WWP2 (BioGRID) [PMID 31048545]; XPNPEP1 (BioGRID) [PMID 32687490]; XPO1 (BioGRID) [PMID 32687490]; XRCC5 (BioGRID) [PMID 32687490]; XRCC6 (BioGRID) [PMID 32687490]; XRN2 (BioGRID) [PMID 32687490]; XRRA1 (BioGRID) [PMID 33961781]; YAF2 (BioGRID) [PMID 27684187]; YAP1 (BioGRID) [PMID 27684187, 31501420, 33961781]; YARS1 (BioGRID) [PMID 22863883]; YARS2 (BioGRID) [PMID 32687490]; YBX1 (IntAct/BioGRID) [PMID 15047060, 35831314]; YES1 (IntAct/BioGRID) [PMID 31980649, 32687490]; YIF1B (BioGRID) [PMID 33961781]; YJEFN3 (BioGRID) [PMID 33961781]; YKT6 (BioGRID) [PMID 32687490]; YLPM1 (BioGRID) [PMID 32687490]; YTHDF3 (BioGRID) [PMID 27684187]; YWHAB (BioGRID) [PMID 32687490]; YWHAE (BioGRID) [PMID 17979178, 32687490]; YWHAG (BioGRID/HPRD) [PMID 15324660, 32687490]; YWHAH (IntAct) [PMID 17979178].
HSPA8 interacts with YWHAQ (IntAct/BioGRID/HPRD) [PMID 15324660, 27684187, 32687490]; YWHAZ (IntAct/BioGRID/HPRD) [PMID 15161933, 16049941, 32687490]; ZBTB1 (BioGRID) [PMID 24657165]; ZBTB18 (IntAct/BioGRID) [PMID 33961781, 35800763, 36414381]; ZBTB33 (BioGRID) [PMID 32687490]; ZBTB7A (BioGRID) [PMID 26446488]; ZC3H11A (BioGRID) [PMID 32687490]; ZC3H13 (BioGRID) [PMID 35831314]; ZC3H18 (BioGRID) [PMID 29298432, 32687490]; ZC3HAV1 (BioGRID) [PMID 32687490]; ZEB1 (BioGRID) [PMID 34462429]; ZFP36L2 (BioGRID) [PMID 29449217]; ZFP91 (BioGRID) [PMID 35831314]; ZFPL1 (BioGRID) [PMID 32687490]; ZFR (BioGRID) [PMID 32687490]; ZFYVE21 (BioGRID) [PMID 20890123]; ZNF16 (IntAct) [PMID 21874239]; ZNF185 (BioGRID) [PMID 32687490]; ZNF207 (BioGRID) [PMID 32687490]; ZNF215 (BioGRID) [PMID 33961781]; ZNF217 (BioGRID) [PMID 27684187]; ZNF22 (BioGRID) [PMID 32687490]; ZNF335 (IntAct) [PMID 19131338]; ZNF488 (IntAct/BioGRID) [PMID 28514442, 33961781]; ZNF544 (IntAct/BioGRID) [PMID 30021884].
HSPA8 interacts with ZNF598 (BioGRID) [PMID 28685749]; ZNF608 (BioGRID) [PMID 27684187]; ZNF618 (BioGRID) [PMID 27129234]; ZNF638 (BioGRID) [PMID 35831314]; ZNF703 (IntAct/BioGRID) [PMID 28514442, 33961781]; ZNF800 (IntAct) [PMID 30021884]; ZNF804A (IntAct/BioGRID) [PMID 30021884]; ZRANB1 (BioGRID) [PMID 35944360]; ZRANB2 (HPRD) [PMID 18332868]; ZSCAN32 (IntAct/BioGRID) [PMID 26186194, 28514442, 33961781]; ZUP1 (BioGRID) [PMID 29563501].
HSPA8 is in a complex with ACTB (CORUM) [PMID 9463375, 11707406]; ACTG1 (CORUM) [PMID 9463375]; ACTN4 (CORUM) [PMID 11707406]; ASH2L (CORUM) [PMID 12670868]; BAG1 (CORUM) [PMID 9305631]; BAG3 (CORUM) [PMID 20060297]; BCAS2 (IntAct/CORUM) [PMID 11101529, 14681455, 20176811, 23742842, 26381213]; BCOR (CORUM) [PMID 16943429]; BMI1 (CORUM) [PMID 15009096]; BZW1 (CORUM) [PMID 11101529]; CBX3 (CORUM) [PMID 15009096]; CBX8 (CORUM) [PMID 15009096]; CDC5L (IntAct/CORUM) [PMID 11101529, 14681455, 20176811, 23742842, 26381213]; CENPA (CORUM) [PMID 15009096]; CENPB (CORUM) [PMID 15009096]; CENPC (CORUM) [PMID 15009096]; CENPH (CORUM) [PMID 15009096]; CENPI (CORUM) [PMID 15009096]; CENPK (CORUM) [PMID 15009096]; CENPL (CORUM) [PMID 15009096]; CENPM (CORUM) [PMID 15009096]; CENPO (CORUM) [PMID 15009096]; CENPU (CORUM) [PMID 15009096]; CLTC (CORUM) [PMID 9463375]; COBLL1 (CORUM) [PMID 15009096].
HSPA8 is in a complex with CTNNBL1 (IntAct) [PMID 14681455, 20176811, 23742842, 26381213]; CUL4A (CORUM) [PMID 15009096]; CWC15 (IntAct/CORUM) [PMID 11101529, 14681455, 20176811, 23742842, 26381213]; CYFIP1 (CORUM) [PMID 9463375]; DDB1 (CORUM) [PMID 15009096]; DHX38 (CORUM) [PMID 15009096]; DNAJB1 (CORUM) [PMID 9920933]; DNAJB2 (CORUM) [PMID 15936278]; DNAJC3 (CORUM) [PMID 9920933]; DNAJC7 (CORUM) [PMID 12853476]; DNM1 (CORUM) [PMID 9463375]; DYNC1H1 (CORUM) [PMID 11101529]; EIF4G1 (CORUM) [PMID 10205060]; FBL (CORUM) [PMID 15009096]; GAPDH (CORUM) [PMID 12517784]; GCN1 (CORUM) [PMID 11101529]; HCFC1 (CORUM) [PMID 12670868]; HDAC1 (CORUM) [PMID 12670868]; HDAC2 (CORUM) [PMID 12670868]; HMGB1 (CORUM) [PMID 12517784]; HMGB2 (CORUM) [PMID 12517784]; HNRNPD (CORUM) [PMID 10205060]; HSP90AA1 (CORUM) [PMID 12670868, 12853476]; HSP90AB1 (CORUM) [PMID 11707406]; HSPA1A (CORUM) [PMID 11707406].
HSPA8 is in a complex with HSPA4 (CORUM) [PMID 12670868]; HSPA5 (CORUM) [PMID 12670868, 15009096]; HSPB8 (CORUM) [PMID 20060297]; ILF2 (CORUM) [PMID 11101529]; ITGB2 (CORUM) [PMID 11707406]; KDM2B (CORUM) [PMID 16943429]; KIF23 (CORUM) [PMID 15009096]; LAMA3 (CORUM) [PMID 11707406]; MAPT (CORUM) [PMID 14612456]; MPP3 (CORUM) [PMID 11707406]; NCKAP1 (CORUM) [PMID 9463375]; NUP93 (CORUM) [PMID 15009096]; OGT (CORUM) [PMID 12670868]; P2RX7 (CORUM) [PMID 11707406]; PABPC1 (CORUM) [PMID 10205060]; PCGF1 (CORUM) [PMID 16943429]; PDIA3 (CORUM) [PMID 12517784]; PFN1 (CORUM) [PMID 9463375]; PFN2 (CORUM) [PMID 9463375]; PI4KA (CORUM) [PMID 11707406]; PLPPR3 (CORUM) [PMID 15009096]; PLRG1 (IntAct/CORUM) [PMID 11101529, 14681455, 20176811, 23742842, 26381213]; PPM1D (CORUM) [PMID 11101529]; PPP1CA (CORUM) [PMID 11101529]; PRKDC (CORUM) [PMID 11101529].
HSPA8 is in a complex with PRPF19 (IntAct/CORUM) [PMID 11101529, 14681455, 20176811, 23742842, 26381213]; PSMA3 (CORUM) [PMID 15936278]; PTPRB (CORUM) [PMID 11707406]; RACGAP1 (CORUM) [PMID 15009096]; RBBP4 (CORUM) [PMID 12670868]; RBBP7 (CORUM) [PMID 12670868]; RBMX (CORUM) [PMID 11101529]; RING1 (CORUM) [PMID 15009096, 16943429]; RNF2 (CORUM) [PMID 15009096, 16943429]; ROCK2 (CORUM) [PMID 9463375]; RSF1 (CORUM) [PMID 15009096]; RYBP (CORUM) [PMID 16943429]; SAP30 (CORUM) [PMID 12670868]; SCAF8 (CORUM) [PMID 11101529]; SETD1A (CORUM) [PMID 12670868]; SF3B1 (CORUM) [PMID 11101529]; SF3B2 (CORUM) [PMID 11101529]; SF3B4 (CORUM) [PMID 11101529]; SFI1 (CORUM) [PMID 11101529]; SFPQ (CORUM) [PMID 11101529]; SHCBP1 (CORUM) [PMID 15009096]; SIN3A (CORUM) [PMID 12670868]; SIN3B (CORUM) [PMID 12670868]; SKP1 (CORUM) [PMID 16943429]; SMARCA5 (CORUM) [PMID 15009096].
HSPA8 is in a complex with SNRPA (CORUM) [PMID 11101529]; SNRPA1 (CORUM) [PMID 11101529]; SNRPD1 (CORUM) [PMID 11101529]; SNRPD2 (CORUM) [PMID 11101529]; SNRPD3 (CORUM) [PMID 11101529]; SP1 (CORUM) [PMID 12670868]; SRRM1 (CORUM) [PMID 11101529]; SRRT (CORUM) [PMID 15009096]; SRSF1 (CORUM) [PMID 11101529]; SRSF2 (CORUM) [PMID 11101529]; SSRP1 (CORUM) [PMID 15009096]; STUB1 (CORUM) [PMID 14612456, 20060297]; SUDS3 (CORUM) [PMID 12670868]; SUPT16H (CORUM) [PMID 15009096]; SVIL (CORUM) [PMID 11707406]; SYN1 (CORUM) [PMID 9463375]; SYN2 (CORUM) [PMID 9463375]; TCF4 (CORUM) [PMID 11101529]; TOP2A (CORUM) [PMID 11101529]; TUBB2B (CORUM) [PMID 9463375]; UBE2D2 (CORUM) [PMID 14612456]; VCP (CORUM) [PMID 9463375]; VIRMA (CORUM) [PMID 15009096]; WDR11 (CORUM) [PMID 15009096]; WDR5 (CORUM) [PMID 12670868].
HSPA8 is in a complex with WTAP (CORUM) [PMID 15009096]; ZC3H13 (CORUM) [PMID 15009096]; ZFP91 (CORUM) [PMID 15009096].